regulation of epidermis development (GO:0045682)
Mus musculus, miEAA, GO Annotations indirect mature

microRNAs (30):
mmu-miR-181a-5p mmu-miR-181b-5p mmu-miR-181c-5p mmu-miR-181d-5p mmu-miR-1903 mmu-miR-1953 mmu-miR-207 mmu-miR-218-5p mmu-miR-26a-5p mmu-miR-3100-5p mmu-miR-3108-5p mmu-miR-340-5p mmu-miR-34b-5p mmu-miR-450b-3p mmu-miR-466d-5p mmu-miR-466h-5p mmu-miR-466i-5p mmu-miR-466j mmu-miR-466k mmu-miR-466l-5p mmu-miR-466m-5p mmu-miR-466n-5p mmu-miR-5101 mmu-miR-582-5p mmu-miR-592-5p
mmu-miR-669m-5p mmu-miR-669n mmu-miR-694 mmu-miR-741-3p mmu-miR-875-3p
